# Abnormality of the pancreatic islet cells

Organism: Homo sapiens
Source: Human Phenotype Ontology gene annotations

An abnormality of the islet of Langerhans, i.e., of the regions of the pancreas that contain its endocrine cells. These are the alpha cells, which produce glucagon, the beta cells, which produce insulin and amylin, the delta cells, which produce somatostatin, the PP cells, which produce pancreatic polypeptide, and the epsilon cells, which produce ghrelin.

Genes with this phenotype in their diseases (2):
- MEN1 (menin 1): Insulinoma (ORPHA:97279, very frequent)
- YY1 (YY1 transcription factor): Insulinoma (ORPHA:97279, very frequent)

Genes in whose patients this phenotype was looked for and not seen (1):
- GLUD1 (glutamate dehydrogenase 1): hyperinsulinism-hyperammonemia syndrome (OMIM:606762, 0/5)

Further genes annotated to more specific terms (24):
CCND1, INS, KCNJ11, HNF4A, CDKN1B, EIF2AK3, ABCC8, LBR, PDX1, DIS3L2, GCGR, STAT3, VHL, SLC16A1, UCP2, GCK, INSR, GPC3, PAX4, MAFA, CDKN2B, GPC4, FAH, FAAP100

Identifier: HP:0006476
Parent terms: is a Abnormality of endocrine pancreas physiology
Child terms with annotated genes: Pancreatic islet-cell hyperplasia (13); Reduced pancreatic beta cells (7); Beta-cell dysfunction (1); Pancreatic islet cell adenoma (7)
